Organism: Homo sapiens
Source: DSigDB
Evidence: kinase inhibitor profiling, Roche panel

Targets (3):
- ROCK1 (Rho associated coiled-coil containing protein kinase 1): Ki 7.94328 nM
- PRKACA (protein kinase cAMP-activated catalytic subunit alpha): Ki 12.5893 nM
- PRKCD (protein kinase C delta): Ki 10.0 nM

Compound: Kinome_2856
